Phenotype: abnormal melanosome maturation
Species: Mus musculus
Database: Mouse Genome Informatics, Mammalian Phenotype annotations of single-gene genotypes
Description: any anomaly in the developmental processes that are required for a melanosome to attain its fully functional state; melanosome maturation occurs through sequential stages (I-IV) that can be defined based on morphology and melanin content; stage I pre-melanosomes are roughly spherical, lack pigment, contain intraluminal vesicles, and resemble multivesicular bodies i.e. structures found along the endosomal pathway; stage II melanosomes are elongated (ellipsoidal) in shape, lack pigment, and contain intraluminal matrix fibers organized in a striated array; deposition of melanin along the matrix fibers begins in stage III melanosomes; stage IV melanosomes, corresponding to fully-melanized mature organelles, are characterized by a dense homogeneous deposit of melanin that covers all the internal structures of the matrix
Identifier: MP:0030915
Parent terms: is a abnormal melanosome morphology

Genes whose perturbation gives this phenotype (1):
- Bloc1s4 (biogenesis of lysosomal organelles complex-1, subunit 4, cappuccino): Bloc1s4<cno>/Bloc1s4<cno> PMID:12445206
